# PSB16133

Organism: Homo sapiens
Source: Probes & Drugs

Targets (5):
- P2RY2 (purinergic receptor P2Y2): cellular pActivity 5.07
- P2RY1 (purinergic receptor P2Y1): cellular pActivity 5.26
- P2RY4 (pyrimidinergic receptor P2Y4): cellular pActivity 6.63
- P2RY6 (pyrimidinergic receptor P2Y6): cellular pActivity 4.9
- P2RY12 (purinergic receptor P2Y12): cellular pActivity 5.62
